Organism: Xenopus laevis
Source: Gene Ontology annotations
Aspect: biological process
Evidence codes: ISS sequence or structural similarity

Genes annotated directly (1):
- slc15a4.L (solute carrier family 15 member 4 L homeolog): acts upstream of or within, ISS

GO term: mast cell homeostasis
The process of regulating the proliferation and elimination of mast cells such that the total number of mast cells within a whole or part of an organism is stable over time in the absence of an outside stimulus.
Identifier: GO:0033023
Parent terms: is a leukocyte homeostasis; is a myeloid cell homeostasis
